# PMC5866017 F6

Organism: Homo sapiens
Source: Enrichr library PFOCR Pathways 2023
Set type: genes read from a pathway figure of a published paper
Resource: https://pfocr.wikipathways.org/

Genes (36):
- ARHGEF1 (Rho guanine nucleotide exchange factor 1)
- CAND1 (cullin associated and neddylation dissociated 1)
- CCNE1 (cyclin E1)
- CXCL10 (C-X-C motif chemokine ligand 10)
- E2F3 (E2F transcription factor 3)
- EGR1 (early growth response 1)
- EZH2 (enhancer of zeste 2 polycomb repressive complex 2 subunit)
- FOS (Fos proto-oncogene, AP-1 transcription factor subunit)
- FYN (FYN proto-oncogene, Src family tyrosine kinase)
- GAPDH (glyceraldehyde-3-phosphate dehydrogenase)
- GAPDH-PS15
- GNB2 (G protein subunit beta 2)
- GRN (granulin precursor)
- HDAC1 (histone deacetylase 1)
- KHSRP (KH-type splicing regulatory protein)
- MCM2 (minichromosome maintenance complex component 2)
- MCM3 (minichromosome maintenance complex component 3)
- MCM4 (minichromosome maintenance complex component 4)
- MCM7 (minichromosome maintenance complex component 7)
- NONO (non-POU domain containing octamer binding)
- NR3C1 (nuclear receptor subfamily 3 group C member 1)
- PARP1 (poly(ADP-ribose) polymerase 1)
- PIAS4 (protein inhibitor of activated STAT 4)
- PNKP (polynucleotide kinase 3'-phosphatase)
- PRKDC (protein kinase, DNA-activated, catalytic subunit)
- PTN (pleiotrophin)
- RAC1 (Rac family small GTPase 1)
- RAE1 (ribonucleic acid export 1)
- RAF1 (Raf-1 proto-oncogene, serine/threonine kinase)
- RBBP4 (RB binding protein 4, chromatin remodeling factor)
- SMARCA2 (SWI/SNF related BAF chromatin remodeling complex subunit ATPase 2)
- TRA (T cell receptor alpha locus)
- TRAF2 (TNF receptor associated factor 2)
- UBD (ubiquitin like modifier D)
- XPO1 (exportin 1)
- YWHAH (tyrosine 3-monooxygenase/tryptophan 5-monooxygenase activation protein eta)

Study: PMC5866017
